Organism: Mus musculus
Source: CellMarker 2.0
Tissue: Lung
Condition: Lung Adenocarcinoma

Marker genes (3):
- Itgam (integrin alpha M): experiment (PMID 34108686)
- Ly6c1 (lymphocyte antigen 6 family member C1): experiment (PMID 34108686)
- Ptprc (protein tyrosine phosphatase receptor type C): experiment (PMID 34108686)

Cell type: Monocyte, Lung, Lung Adenocarcinoma
Cell Ontology: CL:0000576
Papers: TIM-3 restrains anti-tumour immunity by regulating inflammasome activation. Nature 2021 (PMID 34108686)
